Neuroendocrine cell, Epidermis, Prostate Cancer
Homo sapiens, CellMarker 2.0

Cell Ontology: CL:0000165
Papers: Epigenetic loss of heterogeneity from low to high grade localized prostate tumours. Nature communications 2021 (PMID 34911933)
Tissue: Epidermis
Condition: Prostate Cancer

Marker genes (1):
- Chromogranin A: experiment (PMID 34911933)
